# hearing loss, autosomal recessive 117

Organism: Homo sapiens
Source: GenCC gene-disease validity submissions

Genes (1):
- CLRN2 (clarin 2): limited (autosomal recessive, Labcorp Genetics (formerly Invitae)) PMID:33496845

Identifier: MONDO:0030905
